# absent pre-B cells

Organism: Mus musculus
Source: Mouse Genome Informatics, Mammalian Phenotype annotations of single-gene genotypes

absence of the cells in the B lymphocyte lineage that have undergone VDJ rearrangement of the immunoglobulin heavy chain and are in the process of V-J rearrangement of the light chain: these cells express mu heavy chain on the cell surface

Genes whose perturbation gives this phenotype (10):
- Cd79a (CD79A antigen (immunoglobulin-associated alpha)): Cd79a<m1Anu>/Cd79a<m1Anu>; Cd79a<m1Anu>/Cd79a<m1Anu> PMID:21423173
- Crebbp (CREB binding protein): Crebbp<tm1Dli>/Crebbp<+> PMID:10673499
- Cycs (cytochrome c, somatic): Cycs<tm1Mak>/Cycs<tm1Mak> PMID:15907471
- Igh (immunoglobulin heavy chain complex): Igh<tm2Emo>/Igh<tm2Emo> PMID:16456003
- Ikzf1 (IKAROS family zinc finger 1): Ikzf1<tm1Kge>/Ikzf1<tm1Kge> PMID:7923373; Ikzf1<tm2Kge>/Ikzf1<tm2Kge> PMID:8986714
- Prkdc (protein kinase, DNA activated, catalytic polypeptide): Prkdc<tm1Fwa>/Prkdc<tm1Fwa> PMID:9768756; Prkdc<scid>/Prkdc<scid> PMID:6823332
- Sox4 (SRY (sex determining region Y)-box 4): Sox4<tm1Cle>/Sox4<tm1Cle> PMID:8614465; Sox4<tm2Cle>/Sox4<tm2Cle> PMID:8614465
- Syk (spleen tyrosine kinase): Syk<tm1Paw>/Syk<tm1Paw> PMID:7477353
- Tcf3 (transcription factor 3): Tcf3<tm2Cmu>/Tcf3<tm2Cmu> PMID:16365147
- Xrcc6 (X-ray repair cross complementing 6): Xrcc6<tm1Fwa>/Xrcc6<tm1Fwa> PMID:9390689

Identifier: MP:0000238
Synonyms: absence of pre-B cell; deficiency of pre-B cells; loss of pre-B cell
Parent terms: is a decreased pre-B cell number
